GO term: olfactory learning
Species: Homo sapiens
Database: Gene Ontology annotations
Description: Any process in an organism in which a relatively long-lasting adaptive behavioral change occurs in response to (repeated) exposure to an olfactory cue.
Identifier: GO:0008355
Parent terms: is a associative learning; is a olfactory behavior
Aspect: biological process
Evidence codes: IEA electronic annotation; ISS sequence or structural similarity

Genes annotated directly (1):
- ADCY3 (adenylate cyclase 3): involved in, ISS; IEA
